Organism: Xenopus tropicalis
Source: Gene Ontology annotations
Aspect: biological process
Evidence codes: IEA electronic annotation

Genes annotated directly (1):
- upf1 (UPF1 regulator of nonsense transcripts homolog): acts upstream of or within, IEA

Further genes annotated to more specific terms (47):
- ago2 (argonaute 2, RISC catalytic component)
- alkbh5 (alkB homolog 5, RNA demethylase)
- celf4 (CUGBP, Elav-like family member 4)
- cnot1 (CCR4-NOT transcription complex subunit 1)
- cnot2 (CCR4-NOT transcription complex subunit 2)
- cnot3 (CCR4-NOT transcription complex subunit 3)
- cnot6l (CCR4-NOT transcription complex subunit 6-like)
- cnot7 (CCR4-NOT transcription complex subunit 7)
- cnot8 (CCR4-NOT transcription complex subunit 8)
- cpeb3 (cytoplasmic polyadenylation element binding protein 3)
- dcp1a (decapping mRNA 1A)
- dcp1b (decapping mRNA 1B)
- dcp2 (decapping mRNA 2)
- dcps (decapping enzyme, scavenger)
- dis3l2 (DIS3 like 3'-5' exoribonuclease 2)
- khnyn (KH and NYN domain containing)
- lsm1 (LSM1 homolog, mRNA degradation associated)
- mettl14 (methyltransferase 14, N6-adenosine-methyltransferase non-catalytic subunit)
- ncbp1 (nuclear cap binding protein subunit 1)
- pabpn1l (poly(A) binding protein, nuclear 1-like (cytoplasmic))
- pan2 (poly(A) specific ribonuclease subunit PAN2)
- pan3 (poly(A) specific ribonuclease subunit PAN3)
- parn (poly(A)-specific ribonuclease)
- patl1 (protein associated with topoisomerase II homolog 1)
- patl2 (protein associated with topoisomerase II homolog 2)
- plekhn1 (pleckstrin homology domain containing N1)
- rbm24 (RNA binding motif protein 24)
- rc3h1 (ring finger and CCCH-type domains 1)
- samd4b (sterile alpha motif domain containing 4B)
- tnrc6a (trinucleotide repeat containing 6A)
- tnrc6b (trinucleotide repeat containing 6B)
- tnrc6c (trinucleotide repeat containing 6C)
- tut1 (terminal uridylyl transferase 1, U6 snRNA-specific)
- tut4 (terminal uridylyl transferase 4)
- tut7 (terminal uridylyl transferase 7)
- XB5726464 (provisional ortholog of ZFP36 ring finger protein like 1)
- ythdf1 (YTH N6-methyladenosine RNA binding protein F1)
- ythdf2 (YTH N6-methyladenosine RNA binding protein F2)
- ythdf3 (YTH N6-methyladenosine RNA binding protein F3)
- zc3h12a (zinc finger CCCH-type containing 12A)
- zc3h12b (zinc finger CCCH-type containing 12B)
- zc3h12c (zinc finger CCCH-type containing 12C)
- zfp36 (ZFP36 ring finger protein)
- zfp36l1 (ZFP36 ring finger protein-like 1)
- zfp36l2 (ZFP36 ring finger protein-like 2)
- zfp36l2l (ZFP36 ring finger protein like 2 like gene 1)
- zfp36l2l.2 (ZFP36 ring finger protein like 2 like gene 2)

GO term: positive regulation of mRNA metabolic process
Any process that activates or increases the frequency, rate or extent of mRNA metabolic process.
Identifier: GO:1903313
Synonyms: positive regulation of mRNA metabolism; up regulation of mRNA metabolic process; up regulation of mRNA metabolism; up-regulation of mRNA metabolic process; up-regulation of mRNA metabolism; upregulation of mRNA metabolic process
Parent terms: is a positive regulation of RNA metabolic process; is a regulation of mRNA metabolic process
Regulates: positively regulates mRNA metabolic process
Child terms with annotated genes: positive regulation of mRNA processing (2); positive regulation of mRNA catabolic process (45)
